Organism: Homo sapiens
Source: miEAA, miRPathDB GO Molecular function mature

microRNAs (3):
hsa-miR-574-5p hsa-miR-6818-5p hsa-miR-6867-5p

microRNA set: extracellularly glycine-gated ion channel activity
